# ZNF672 (zinc finger protein 672)

Organism: Homo sapiens
Source: ChEA3 tissue library, colon
Content: genes co-expressed with the factor in samples of this tissue

Co-expressed genes (300):
USF1, TRABD, CYTH1, STXBP2, BABAM1, SLC35A4, IGFLR1, RABGGTA, COPE, SPSB3, CHMP6, CARD19, LYPLA2, MED16, BORCS8-MEF2B, SGSM3, TMEM175, COMMD7, F8A3, UBASH3A, B3GAT3, CDPF1, TBC1D10A, IFI35, SLC75A1,
MAP1LC3A, REEP4, SGF29, DENND2D, RPP25L, TMEM134, YIPF2, TRAPPC14, PFN1, MTG1, NELFE, SLC61A1, BRK1, BLOC1S4, MIF4GD, ELL, MRPL34, RNF5, BIN3, PIN1, FLYWCH2, STARD5, JOSD2, DDX49, PEX11B,
GRB2, ABHD14B, TRPT1, MUS81, AC241585.1, BAK1, RBX1, DPM2, ZBTB17, TP53I13, SH2D1A, TMUB1, WASH3P, CCDC159, PPDPF, C1orf162, RANBP3, GMIP, PLPP6, KXD1, C8orf82, STX5, SNURF, TOR2A, CDK2AP2,
ZDHHC12, PIK3R2, DOK1, ZNF691, GALT, ZFPL1, DHRS4, PHF11, MRPL43, ATP6V0D1, ZNF706, SURF1, GNG5, METTL26, NDUFA7, FASLG, RP11-77K12.1, STK16, ARAF, SLC29A3, RGS10, C14orf119, SF3B5, RP11-20I23.3, PSMB8,
SQOR, POLR2I, SPATA2L, C19orf53, MARCHF3, PEX16, AUP1, PRSS3, AD000671.6, YIPF1, FAM110A, MSRB1, NOL7, RNF146, CPTP, CARD16, ZNF775, MIEN1, CH507-9B2.1, UBXN11, RETREG3, SH3BGRL3, ZNF606, SNAPC2, NDUFB10,
CCR10, ATP6AP1, SIRT7, ZNF687, CCL15-CCL14, ST6GALNAC4, FCGRT, EIF2B1, DHX16, GTF3C5, NDUFB11, PAM16, ABHD8, AC104532.2, HCST, IRF9, MAPK7, FKBP2, B3GNT8, GZMK, XXBAC-BPG246D15.9, OXNAD1, CAAP1, ATAT1, TRIP4,
LRRC24, RP11-196G11.1, DHRS4L2, FARS2, RPS28, MAPKAPK3, NRF1, BOLA3, SPIB, HAUS7, NDUFB4, KGD4, APBA3, CYTIP, OGDH, TNFRSF1A, NDUFA3, PPP1R7, SUCLG1, WDR83OS, FERMT3, OST4, TRADD, RP11-371E8.4, MAT2B,
GOLGA7, PLPBP, FOLR2, BACC1, GSS, BORCS6, CIAO3, DCAKD, TSTD1, PRR15L, C1orf210, ADIPOR1, PARP3, MRPL12, RNASEK, ZNRF2, SNORC, CD74, TAGLN2, COG1, CST3, PCTP, PRMT2, DTNBP1, DNAJB2,
CLPTM1, PRXL2B, BBS1, CXCL14, MED25, TPP1, DPM3, ABCC11, OTUB1, COX6B1, SMDT1, ZNF787, ATP5MJ, LAMTOR1, PLD4, TOLLIP, ACOT8, ZNF767P, TREX1, HS1BP3, NDUFS3, BID, GMPPA, DAD1, MED22,
CDK9, TCHP, SNU13, CARINH, RP11-80H5.5, DNAJC4, CENPM, SMAP1, PEX14, TMEM176A, ISOC2, ZFPM1, PIP4K2C, RNASE6, DNAJC15, SLC31A2, TPGS1, TMSB4XP4, NDUFS7, MRPL2, SIDT1, ZNF232, TMEM183A, ATP5MC1, FBXO46,
TRMT2A, RAB2A, GPANK1, UBL7, B3GNT6, UBE2L5, COA3, URM1, PPOX, TMIGD2, WBP1, COA4, NAA38, CCDC61, NPRL2, DGCR6L, SLC25A11, TMEM143, ZCCHC10, ATP23, SSH3, FLAD1, RAD23A, ALDH2, NDUFC2-KCTD14,
NDUFB6, CYBA, GARIN5A, TIPE2, H2AJ, RNF25, TRAV27, ZSCAN16, OSGIN1, SUGP1, IQSEC2, PRR5, TEPSIN, TMEM230, SCML4, TUSC2, IFIH1, DR1, TRAV19, RP11-561C5.4, UQCR11, PLPP5, COA5, PSMD10, EMC4
